Relations of Homo sapiens MIB1 in curated interaction databases, through Pathway Commons

MIB1 interacts with ADGRL2 (BioGRID) [PMID 31462741]; AGFG1 (BioGRID) [PMID 31462741]; AGO2 (BioGRID) [PMID 31462741]; ANKRD26 (BioGRID) [PMID 31462741]; ANKRD55 (IntAct/BioGRID) [PMID 28514442, 31620119, 33961781]; ANTXR1 (BioGRID) [PMID 31462741]; AP2A1 (BioGRID) [PMID 31462741]; AP2A2 (BioGRID) [PMID 31462741]; AP2B1 (BioGRID) [PMID 31462741]; AP2M1 (BioGRID) [PMID 31462741]; AP2S1 (BioGRID) [PMID 31462741]; ARFGAP2 (BioGRID) [PMID 31462741]; ARHGAP24 (IntAct/BioGRID) [PMID 32203420]; ARHGAP35 (BioGRID) [PMID 31462741]; ASCC1 (BioGRID) [PMID 31462741]; ASCC2 (BioGRID) [PMID 31462741]; ASCC3 (BioGRID) [PMID 31462741]; ATAD5 (BioGRID) [PMID 31462741]; AURKA (BioGRID) [PMID 32989298]; AZI2 (BioGRID) [PMID 21903422]; BICD1 (BioGRID) [PMID 28718761]; BICD2 (BioGRID) [PMID 28718761]; BLM (BioGRID) [PMID 24239288, 30044990]; BMPR2 (BioGRID) [PMID 33961781]; BRAP (BioGRID) [PMID 31462741].
MIB1 interacts with BTF3 (BioGRID) [PMID 33961781]; C2CD5 (BioGRID) [PMID 31462741]; CABLES1 (BioGRID) [PMID 31462741]; CCDC112 (BioGRID) [PMID 31462741]; CCDC138 (BioGRID) [PMID 31462741]; CCDC14 (IntAct/BioGRID) [PMID 26496610, 31462741, 34079125]; CCDC18 (BioGRID) [PMID 31462741]; CCDC50 (BioGRID) [PMID 31462741]; CCDC6 (BioGRID) [PMID 32062451]; CCDC66 (BioGRID) [PMID 31462741]; CCDC77 (BioGRID) [PMID 31462741]; CCNB2 (BioGRID) [PMID 31462741]; CCP110 (IntAct/BioGRID) [PMID 31462741, 35709258]; CDC27 (BioGRID) [PMID 24239288]; CDK5 (BioGRID) [PMID 31462741]; CENPJ (BioGRID) [PMID 24613305]; CEP128 (IntAct/BioGRID) [PMID 26638075]; CEP131 (BioGRID) [PMID 24121310, 31462741]; CEP135 (IntAct/BioGRID) [PMID 26496610, 34079125]; CEP162 (IntAct/BioGRID) [PMID 26638075]; CEP250 (BioGRID) [PMID 23443559]; CEP290 (IntAct/BioGRID) [PMID 26638075]; CEP43 (IntAct/BioGRID) [PMID 26496610]; CEP55 (BioGRID) [PMID 31462741]; CEP63 (BioGRID) [PMID 31462741].
MIB1 interacts with CEP72 (BioGRID) [PMID 31462741]; CFTR (IntAct) [PMID 36012204]; CHRNA3 (IntAct/BioGRID) [PMID 28514442, 33961781]; CMIP (BioGRID) [PMID 20018188]; CNOT1 (BioGRID) [PMID 31462741]; CNOT6L (BioGRID) [PMID 29395067]; CNTRL (IntAct/BioGRID) [PMID 26638075]; COASY (BioGRID) [PMID 31462741, 33961781]; CRB1 (BioGRID) [PMID 31462741]; CRB3 (BioGRID) [PMID 31462741]; CRNKL1 (BioGRID) [PMID 31462741]; CSPP1 (BioGRID) [PMID 31462741]; CSTPP1 (BioGRID) [PMID 31462741]; CTNND1 (BioGRID) [PMID 31462741]; CUL4A (BioGRID) [PMID 31462741]; CUL4B (BioGRID) [PMID 31462741]; CYFIP2 (BioGRID) [PMID 31462741]; CYLD (BioGRID) [PMID 31067453, 31462741]; DAB2 (HPRD) [PMID 11812785]; DAPK1 (BioGRID/HPRD) [PMID 12351649, 15048887]; DDB1 (BioGRID) [PMID 24239288]; DDX4 (BioGRID) [PMID 31462741]; DENND2C (BioGRID) [PMID 31462741]; DIS3L (BioGRID) [PMID 31462741]; DLL1 (BioGRID) [PMID 21985982, 27510968].
MIB1 interacts with DNAJA3 (BioGRID) [PMID 31462741]; DNAJB13 (BioGRID) [PMID 33957083]; DYNLL1 (IntAct/BioGRID) [PMID 26496610]; E2F3 (BioGRID) [PMID 31462741]; E2F4 (BioGRID) [PMID 31462741]; E2F5 (BioGRID) [PMID 31462741]; E2F6 (BioGRID) [PMID 31462741]; ECH1 (BioGRID) [PMID 31462741]; EGLN3 (BioGRID) [PMID 26972000]; EIF3A (BioGRID) [PMID 31462741]; EIF3B (BioGRID) [PMID 31462741]; EIF3CL (BioGRID) [PMID 31462741]; EIF3M (BioGRID) [PMID 31462741]; EIF4E2 (BioGRID) [PMID 31462741]; EMD (BioGRID) [PMID 34079125]; EPB41L4A (BioGRID) [PMID 27510968]; EPB41L5 (BioGRID) [PMID 27510968, 31462741]; EPHA2 (BioGRID) [PMID 31462741]; EPN3 (IntAct/BioGRID) [PMID 28514442, 33961781]; EPS15 (BioGRID) [PMID 31462741]; EPS15L1 (BioGRID) [PMID 31462741]; ESR2 (BioGRID) [PMID 29509190]; FAM120C (BioGRID) [PMID 29395067]; FAM171B (IntAct/BioGRID) [PMID 28514442, 33961781]; FAM184A (BioGRID) [PMID 33957083].
MIB1 interacts with FCHO2 (BioGRID) [PMID 31462741]; FILIP1 (BioGRID) [PMID 33961781]; FSD1 (IntAct/BioGRID) [PMID 26186194, 28514442, 33961781]; GABARAP (IntAct/BioGRID) [PMID 28712572]; GCN1 (BioGRID) [PMID 31462741]; GEMIN4 (BioGRID) [PMID 24239288]; GEMIN5 (BioGRID) [PMID 31462741]; GEN1 (BioGRID) [PMID 31462741]; GIGYF2 (BioGRID) [PMID 31462741]; GJA1 (BioGRID) [PMID 34079125]; GPRIN3 (BioGRID) [PMID 31462741]; GRIN2A (BioGRID) [PMID 33961781]; HAUS1 (BioGRID) [PMID 31462741]; HAUS3 (BioGRID) [PMID 31462741]; HAUS4 (BioGRID) [PMID 31462741]; HAUS5 (BioGRID) [PMID 31462741]; HAUS6 (BioGRID) [PMID 31462741]; HAUS8 (BioGRID) [PMID 31462741]; HAX1 (BioGRID) [PMID 32877691]; HELLS (BioGRID) [PMID 31462741]; HERC5 (BioGRID) [PMID 35671810]; HGS (BioGRID) [PMID 31462741]; HOOK2 (IntAct) [PMID 34882091]; HSD17B11 (BioGRID) [PMID 34079125]; IBTK (BioGRID) [PMID 31462741].
MIB1 interacts with IFNG (BioGRID) [PMID 33961781]; IFT43 (BioGRID) [PMID 33961781]; IFT74 (BioGRID) [PMID 31462741]; IRS4 (BioGRID) [PMID 31462741]; ITSN1 (BioGRID) [PMID 31462741]; JAG1 (BioGRID) [PMID 20720151, 25747658]; KCNK3 (IntAct) [PMID 36012204]; KIAA0753 (BioGRID) [PMID 31462741]; KIF14 (BioGRID) [PMID 31462741]; KMT5B (BioGRID) [PMID 31462741]; LPXN (IntAct/BioGRID) [PMID 28514442, 33961781]; LRRC49 (BioGRID) [PMID 31462741]; LRRC59 (BioGRID) [PMID 34079125]; LRRCC1 (IntAct/BioGRID) [PMID 28514442, 33961781]; LUZP1 (BioGRID) [PMID 31462741]; MACO1 (BioGRID) [PMID 31462741]; MAGED1 (BioGRID) [PMID 31462741]; MAP10 (BioGRID) [PMID 33961781]; MAP3K4 (BioGRID) [PMID 35366894]; MAP3K7 (BioGRID) [PMID 31462741]; MAP7D3 (BioGRID) [PMID 31462741]; MAPRE1 (IntAct/BioGRID) [PMID 26496610, 35271311]; MCM3 (BioGRID) [PMID 24239288]; MCM7 (BioGRID) [PMID 24239288]; MED4 (IntAct/BioGRID) [PMID 25281560, 31462741].
MIB1 interacts with MFAP1 (BioGRID) [PMID 31462741]; MGA (BioGRID) [PMID 31462741]; MIB2 (IntAct) [PMID 21903422]; MIS18BP1 (BioGRID) [PMID 31462741]; MKRN2 (BioGRID) [PMID 32460013]; MPHOSPH9 (BioGRID) [PMID 31462741]; MTREX (BioGRID) [PMID 31462741]; MTX2 (BioGRID) [PMID 32877691]; MYC (IntAct/BioGRID) [PMID 21150319, 29467282]; N4BP1 (BioGRID) [PMID 31462741]; N4BP2 (BioGRID) [PMID 31462741]; NDC80 (BioGRID) [PMID 34079125]; NEDD8 (BioGRID) [PMID 31462741]; NGRN (BioGRID) [PMID 32877691]; NHLRC2 (BioGRID) [PMID 31594818]; NIN (BioGRID) [PMID 28718761]; NME7 (BioGRID) [PMID 31462741]; NR2C2 (BioGRID) [PMID 30463901]; NR3C1 (BioGRID) [PMID 31182584]; NTRK1 (BioGRID) [PMID 25921289]; NUFIP2 (BioGRID) [PMID 31462741]; NUP155 (BioGRID) [PMID 31462741, 34079125]; ODF2L (BioGRID) [PMID 31462741]; OFD1 (IntAct/BioGRID) [PMID 26496610, 31462741]; OLFM1 (HPRD) [PMID 16857196].
MIB1 interacts with OTUD3 (BioGRID) [PMID 33961781]; PALLD (BioGRID) [PMID 31462741, 33961781]; PANX1 (BioGRID) [PMID 34079125]; PCGF6 (BioGRID) [PMID 31462741]; PCM1 (IntAct/BioGRID) [PMID 21956701, 24121310, 25795303, 26638075, 31462741, 32062451 and 2 more]; PCNT (IntAct/BioGRID) [PMID 26496610, 34079125]; PDLIM5 (BioGRID) [PMID 32737199]; PEG10 (BioGRID) [PMID 31462741]; PER3 (IntAct/BioGRID) [PMID 26496610]; PGAM5 (BioGRID) [PMID 31462741]; PIBF1 (BioGRID) [PMID 31462741]; PIK3C2B (BioGRID) [PMID 31462741]; PLEKHA4 (BioGRID) [PMID 31091453]; PLEKHA5 (BioGRID) [PMID 31462741]; PLK1 (BioGRID) [PMID 31462741]; PLK4 (BioGRID) [PMID 25795303]; PNO1 (BioGRID) [PMID 33961781]; POC5 (IntAct/BioGRID) [PMID 26638075]; POLR2C (BioGRID) [PMID 34079125]; POP7 (BioGRID) [PMID 31462741]; PPP1CA (BioGRID) [PMID 31462741]; PRKAR2B (IntAct/BioGRID) [PMID 26496610]; PRNP (BioGRID) [PMID 36543142]; PRPF38A (BioGRID) [PMID 31462741]; PTPN13 (BioGRID) [PMID 31462741].
MIB1 interacts with PTPN22 (IntAct/BioGRID) [PMID 27880917]; PXN (BioGRID) [PMID 34079125]; RANGAP1 (BioGRID) [PMID 24239288]; RB1CC1 (BioGRID) [PMID 34226595]; RBBP4 (BioGRID) [PMID 24239288]; RBX1 (BioGRID) [PMID 31462741]; RET (BioGRID) [PMID 21956701, 24121310, 25795303, 26638075, 31462741, 32062451 and 2 more]; RGPD8 (BioGRID) [PMID 31462741]; RHOBTB2 (BioGRID) [PMID 31871319]; RIPK4 (IntAct) [PMID 35914814]; RNF40 (BioGRID) [PMID 31462741]; RPP25L (BioGRID) [PMID 31462741]; RPS27A (BioGRID) [PMID 31462741]; RRAGB (BioGRID) [PMID 33961781]; RRS1 (BioGRID) [PMID 31462741]; RYBP (IntAct) [PMID 34316702]; RYK (IntAct/BioGRID) [PMID 21875946, 33961781, 35384245]; SAMM50 (BioGRID) [PMID 32877691]; SASS6 (BioGRID) [PMID 34079125]; SCYL2 (BioGRID) [PMID 31462741]; SDHA (BioGRID) [PMID 33961781]; SEC61B (BioGRID) [PMID 34079125]; SEC62 (BioGRID) [PMID 34079125]; SERINC5 (BioGRID) [PMID 35474067]; SH3PXD2A (BioGRID) [PMID 33961781].
MIB1 interacts with SMG7 (BioGRID) [PMID 31462741]; SMN1 (BioGRID) [PMID 23615451]; SMN2 (BioGRID) [PMID 23615451]; SNAP91 (BioGRID) [PMID 33961781]; SNX19 (BioGRID) [PMID 31462741]; SNX5 (IntAct/BioGRID) [PMID 16857196]; SPATA2 (BioGRID) [PMID 31462741]; SQSTM1 (BioGRID) [PMID 30581152, 31462741]; SSX2IP (IntAct/BioGRID) [PMID 26638075, 31462741]; ST7 (BioGRID) [PMID 29395067, 31462741]; STAM (BioGRID) [PMID 31462741]; STAM2 (BioGRID) [PMID 31462741]; STIL (BioGRID) [PMID 31462741]; SUMO1 (BioGRID) [PMID 31462741]; SYNE3 (BioGRID) [PMID 34079125]; SYNJ2 (BioGRID) [PMID 31462741]; TAB1 (BioGRID) [PMID 31462741]; TAB2 (BioGRID) [PMID 31462741]; TANK (IntAct/BioGRID) [PMID 30561431]; TAX1BP1 (BioGRID) [PMID 31462741]; TBC1D15 (BioGRID) [PMID 31462741]; TBC1D31 (BioGRID) [PMID 31462741]; TBC1D5 (BioGRID) [PMID 31462741]; TBK1 (IntAct/BioGRID) [PMID 21903422, 31462741]; TCHP (BioGRID) [PMID 31462741].
MIB1 interacts with TDRD3 (BioGRID) [PMID 31462741]; TEX9 (BioGRID) [PMID 31462741]; TFDP1 (BioGRID) [PMID 31462741]; TJP1 (BioGRID) [PMID 31462741]; TMCC3 (BioGRID) [PMID 33961781]; TMEM74 (BioGRID) [PMID 33961781]; TMPRSS4 (BioGRID) [PMID 34709727]; TMT1A (BioGRID) [PMID 34079125]; TNIP1 (BioGRID) [PMID 36898370]; TNRC6A (BioGRID) [PMID 29395067, 31462741]; TNRC6B (BioGRID) [PMID 31462741]; TOP3A (BioGRID) [PMID 24239288]; TOP3B (BioGRID) [PMID 24239288, 31462741]; TP53BP2 (BioGRID) [PMID 31462741]; TPGS1 (BioGRID) [PMID 31462741]; TPTE2 (IntAct/BioGRID) [PMID 27880917]; TRIM67 (BioGRID) [PMID 36215168]; TTK (BioGRID) [PMID 31462741]; TTLL5 (BioGRID) [PMID 31462741]; TUBA1A (BioGRID) [PMID 31462741]; UBA52 (BioGRID) [PMID 31462741]; UBB (BioGRID) [PMID 31462741]; UBC (BioGRID) [PMID 16196087, 31462741]; UBE2D1 (IntAct/BioGRID) [PMID 19690564]; UBE2D2 (IntAct/BioGRID) [PMID 19690564, 25747658].
MIB1 interacts with UBE2D3 (IntAct/BioGRID) [PMID 19690564, 24239288]; UBE2D4 (IntAct/BioGRID) [PMID 19690564]; UBE2N (IntAct/BioGRID) [PMID 19690564, 21903422]; UBE2U (IntAct/BioGRID) [PMID 19690564]; UBE2W (IntAct/BioGRID) [PMID 19690564]; UFD1 (BioGRID) [PMID 31462741]; USP15 (BioGRID) [PMID 31462741]; USP9X (BioGRID) [PMID 24239288, 31462741]; VIRMA (BioGRID) [PMID 29507755]; WDR6 (BioGRID) [PMID 31462741]; WRAP73 (BioGRID) [PMID 31462741]; WRN (BioGRID) [PMID 32652764]; XPO5 (BioGRID) [PMID 31462741]; XRN1 (BioGRID) [PMID 31462741]; YTHDC2 (BioGRID) [PMID 31462741]; ZBTB10 (BioGRID) [PMID 24239288]; ZCCHC3 (BioGRID) [PMID 31462741]; ZCCHC8 (BioGRID) [PMID 31462741]; ZDHHC23 (BioGRID) [PMID 33961781]; ZFC3H1 (BioGRID) [PMID 24239288]; ZFYVE1 (IntAct) [PMID 28712572].